# anterograde synaptic vesicle transport (GO:0048490)

Organism: Mus musculus
Source: miEAA, GO Annotations indirect mature

microRNAs (56):
- mmu-miR-34c-5p
- mmu-miR-717
- mmu-miR-351-5p
- mmu-miR-1946b
- mmu-miR-10b-5p
- mmu-miR-882
- mmu-miR-329-3p
- mmu-miR-290a-5p
- mmu-miR-125a-5p
- mmu-miR-125b-5p
- mmu-miR-124-3p
- mmu-miR-706
- mmu-miR-690
- mmu-miR-17-5p
- mmu-miR-34a-5p
- mmu-miR-1943-5p
- mmu-miR-15a-5p
- mmu-miR-10a-5p
- mmu-miR-3097-3p
- mmu-miR-5114
- mmu-miR-362-3p
- mmu-miR-3099-3p
- mmu-miR-185-5p
- mmu-miR-374b-5p
- mmu-miR-505-5p
- mmu-miR-369-3p
- mmu-miR-3475-3p
- mmu-miR-340-5p
- mmu-miR-3473a
- mmu-miR-339-5p
- mmu-miR-3062-5p
- mmu-miR-5135
- mmu-miR-1843a-5p
- mmu-miR-3470b
- mmu-miR-449c-5p
- mmu-miR-466q
- mmu-miR-216a-5p
- mmu-miR-125a-3p
- mmu-miR-1199-5p
- mmu-miR-665-3p
- mmu-miR-3089-5p
- mmu-miR-3100-5p
- mmu-miR-1894-3p
- mmu-miR-449a-5p
- mmu-miR-449b
- mmu-miR-1195
- mmu-miR-804
- mmu-miR-292a-5p
- mmu-miR-19b-3p
- mmu-miR-450b-3p
- mmu-miR-136-5p
- mmu-miR-546
- mmu-miR-709
- mmu-miR-741-3p
- mmu-miR-5133
- mmu-miR-34b-5p
